Organism: Homo sapiens
Source: miEAA, miRTarBase mature

microRNAs (2):
- hsa-miR-744-5p
- hsa-miR-24-3p

microRNA set: AGPAT2
